Organism: Caenorhabditis elegans
Source: WormBase anatomy annotations

Genes expressed here (3):
- pal-1 (Homeobox protein pal-1): WBPaper00004499
- hlh-2 (Helix-loop-helix protein hlh-2): WBPaper00002826
- hcp-3 (Histone H3-like centromeric protein hcp-3): uncertain, WBPaper00005281

Genes expressed here: WBPaper00040986 (27):
- ceh-21 (Homeobox protein ceh-21)
- ceh-41 (Homeobox domain-containing protein)
- cwn-1 (Protein Wnt-1)
- dhhc-10 (Palmitoyltransferase)
- die-1 (C2H2-type domain-containing protein)
- elt-1 (GATA-type domain-containing protein;Transcription factor elt-1)
- eor-1 (C2H2-type domain-containing protein;Zinc finger protein)
- F16B12.6 (DUF7747 domain-containing protein)
- lin-26 (Transcription factor lin-26)
- lsy-27 (Zinc finger protein lsy-27)
- mir-57 (ncRNA)
- nfyb-1 (Nuclear transcription factor Y subunit nfyb-1)
- nhr-171 (Nuclear receptor domain-containing protein)
- nhr-25 (Nuclear hormone receptor family member nhr-25)
- nhr-49 (NR LBD domain-containing protein;Nuclear hormone receptor family member nhr-49)
- nhr-69 (Nuclear hormone receptor family member nhr-69)
- pbrm-1 (Bromo domain-containing protein;HMG box domain-containing protein)
- R144.3 (C2H2-type domain-containing protein)
- saeg-2 (Suppressor of activated egl-4 protein 2)
- sma-9 (Transcription factor sma-9)
- sup-37 (C2H2-type domain-containing protein)
- swsn-7 (ARID domain-containing protein;SWI/SNF chromatin remodeling complex subunit swsn-7)
- T22C8.3 (C2H2-type domain-containing protein)
- tbx-11 (Putative T-box protein 11)
- tbx-9 (T-box transcription factor tbx-9)
- tlp-1 (Zinc finger protein tlp-1)
- vab-7 (Homeobox protein vab-7)

Structure: Caapp
embryonic cell
Identifier: WBbt:0006722
Parent terms: is a embryonic cell
